GO term: protein insertion into mitochondrial membrane
Species: Candida parapsilosis CDC317
Database: Gene Ontology annotations
Description: The process that results in the incorporation of a protein into a mitochondrial membrane.
Identifier: GO:0051204
Synonyms: integral mitochondrial membrane protein localization; integral mitochondrial membrane protein positioning; localization of protein in mitochondrial membrane; positioning of protein in mitochondrial membrane; protein insertion into mitochondrion membrane; protein-mitochondrial membrane insertion
Parent terms: is a mitochondrial membrane organization; is a protein insertion into membrane; is a establishment of localization in cell; is a establishment of protein localization to organelle; part of protein localization to mitochondrion
Child terms with annotated genes: protein insertion into mitochondrial outer membrane (1)
Aspect: biological process
Evidence codes: IEA electronic annotation

Genes annotated directly (1):
- CPAR2_502520 (membrane insertase): acts upstream of or within, IEA

Further genes annotated to more specific terms (1):
CPAR2_800920
